Compound: SG-005
Species: Homo sapiens
Database: Probes & Drugs

Targets (7):
- ADRA1A (adrenoceptor alpha 1A): biochemical pActivity 5.12
- ADRA1B (adrenoceptor alpha 1B): biochemical pActivity 5.12
- ADRA1D (adrenoceptor alpha 1D): biochemical pActivity 5.12
- CACNA1C (calcium voltage-gated channel subunit alpha1 C): biochemical pActivity 5.74
- CACNA1D (calcium voltage-gated channel subunit alpha1 D): biochemical pActivity 5.74
- CACNA1S (calcium voltage-gated channel subunit alpha1 S): biochemical pActivity 5.74
- TPCN2 (two pore segment channel 2): inhibitor; biochemical pActivity 5.6
